Organism: Homo sapiens
Source: Enrichr library Rare Diseases GeneRIF Gene Lists
Set type: genes associated with a disease
Resource: https://www.ncbi.nlm.nih.gov/gene/about-generif

Genes (157):
ACE, ADM, AGT, AICDA, ALOX15, AXL, BAK1, BAX, BLK, BTLA, CCL17, CCL2, CCL20, CCL21, CCL22, CCL5, CCR4, CCR6, CD244, CD4, CD40, CD40LG, CD80, CD84, CD86,
CRP, CTLA4, CX3CL1, CX3CR1, CXCL1, CXCL10, CXCL11, CXCL12, CXCL13, CXCL8, CXCR3, CYBB, ENHO, ENO1, ERAP1, ETS1, F11R, F2RL1, FCRL1, FLT1, FOXP3, GAS6, GATA3, GIMAP4, GZMB,
HLA-A, HLA-B, HLA-DPB1, HLA-DQB1, HLA-DRB1, HLA-E, HLA-G, HMGB1, HMOX1, IFNG, IFNL2, IGHE, IKZF1, IL10, IL12B, IL15RA, IL17A, IL17F, IL19, IL2, IL21, IL22, IL23A, IL25, IL26,
IL27, IL2RA, IL2RB, IL32, IL37, IL4, IL6, IL7R, IL9, IRAK1, IRAK4, ITGAX, ITPKC, KIR2DL1, KIR2DL2, KIR2DS2, KIR2DS3, KIR3DL1, KIR3DP1, KIR3DS1, KLRB1, KLRC1, KLRC2, KLRD1, KLRK1,
KRAS, LAMP1, LEP, LMNB1, MICA, MICB, MIF, MIR155, MPO, MTOR, NCAM1, NOTCH1, PLA2G7, PLAUR, PPBP, PRF1, PRKCD, PRTN3, PTPN22, RORC, SAG, SERPINA1, SGK1, SH2D1A, SLC8A1,
SMAD2, SOCS3, STAT1, STAT3, TAP1, TBX21, TGFB1, TGFB2, TIMP4, TLR4, TLR5, TMEM9B, TNF, TNFRSF13C, TNFRSF17, TNFRSF18, TNFRSF1B, TNFRSF4, TNFRSF9, TNFSF13, TNFSF13B, TNFSF4, TNFSF9, TRB, TRD,
TRG, TSPAN7, TXK, TYROBP, VEGFA, VIM, XCL1

Gene list: Lymphocytic vasculitis
